Organism: Homo sapiens
Source: Gene Ontology annotations
Aspect: biological process
Evidence codes: IDA direct assay; IEA electronic annotation; IMP mutant phenotype; ISS sequence or structural similarity

Genes annotated directly (16):
- SMARCA4 (SWI/SNF related BAF chromatin remodeling complex subunit ATPase 4): involved in, IDA PMID:17938176
- CDKN2A (cyclin dependent kinase inhibitor 2A): involved in, IDA PMID:16173922
- PDCD5 (programmed cell death 5): involved in, IMP PMID:19308289; IMP PMID:22914926; IEA
- KAT5 (lysine acetyltransferase 5): involved in, IDA PMID:19308289
- DVL2 (dishevelled segment polarity protein 2): involved in, IDA PMID:17593335
- RPL37 (ribosomal protein L37): involved in, IDA PMID:23874713
- PPP1R15A (protein phosphatase 1 regulatory subunit 15A): involved in, ISS PMID:14635196
- FAM193A (family with sequence similarity 193 member A): involved in, IMP PMID:36897777
- RPS20 (ribosomal protein S20): involved in, IDA PMID:23874713
- RPS15 (ribosomal protein S15): involved in, IDA PMID:23874713
- CDK5RAP3 (CDK5 regulatory subunit associated protein 3): involved in, IDA PMID:16173922
- RPL23 (ribosomal protein L23): involved in, IMP PMID:15314173
- RPL11 (ribosomal protein L11): involved in, IEA
- HEXIM1 (HEXIM P-TEFb complex subunit 1): involved in, IMP PMID:22948151
- CHD5 (chromodomain helicase DNA binding protein 5): involved in, ISS; IEA
- PML (PML nuclear body scaffold): involved in, IEA

Further genes annotated to more specific terms (22):
MYC, RPS7, ATR, ZNF385A, DDX5, EEF1E1, PLA2R1, MIR186, ANKRD1, SPRED2, PYHIN1, EIF5A, SPRED1, UBB, TP53BP1, MSX1, ATM, PMAIP1, ING4, ZNHIT1, RPL26, HIC1

GO term: positive regulation of signal transduction by p53 class mediator
Any process that activates or increases the frequency, rate or extent of signal transduction by p53 class mediator.
Identifier: GO:1901798
Synonyms: up regulation of signal transduction by p53 class mediator; up-regulation of signal transduction by p53 class mediator; upregulation of signal transduction by p53 class mediator
Parent terms: is a regulation of signal transduction by p53 class mediator; is a positive regulation of intracellular signal transduction
Regulates: positively regulates signal transduction by p53 class mediator
Child terms with annotated genes: positive regulation of DNA damage response, signal transduction by p53 class mediator (17); positive regulation of intrinsic apoptotic signaling pathway by p53 class mediator (9)
